GO term: dipeptidase activity
Species: Macaca mulatta
Database: Gene Ontology annotations
Description: Catalysis of the hydrolysis of a dipeptide.
Identifier: GO:0016805
Parent terms: is a exopeptidase activity
Child terms with annotated genes: metallodipeptidase activity (10); proline dipeptidase activity (1)
Aspect: molecular function
Evidence codes: IBA biological aspect of ancestor; IEA electronic annotation

Genes annotated directly (4):
- PM20D2 (peptidase M20 domain containing 2): enables, IEA; IBA
- DPEP1 (dipeptidase 1): enables, IBA; IEA
- CNDP1 (carnosine dipeptidase 1): enables, IBA; IEA
- DPEP2 (dipeptidase 2): enables, IBA; IEA

Genes annotated directly: enables, IEA (5):
- CNDP2 (carnosine dipeptidase 2)
- DPEP3 (dipeptidase 3)
- SCRN1 (secernin 1)
- SCRN2 (secernin 2)
- SCRN3 (secernin 3)

Shown not to apply (1):
- DPEP3 : enables, IBA

Further genes annotated to more specific terms (6):
- ADAM17 (ADAM metallopeptidase domain 17)
- ACE (angiotensin I converting enzyme)
- MEP1A (meprin A subunit alpha)
- ADAM10 (ADAM metallopeptidase domain 10)
- PEPD (peptidase D)
- CPQ (carboxypeptidase Q)
